GO term: D-ribose catabolic process
Species: Gallus gallus
Database: Gene Ontology annotations
Description: The chemical reactions and pathways resulting in the breakdown of D-ribose (ribo-pentose).
Identifier: GO:0019303
Synonyms: D-ribose breakdown; D-ribose catabolism; D-ribose degradation
Parent terms: is a D-ribose metabolic process; is a pentose catabolic process
Aspect: biological process
Evidence codes: IEA electronic annotation

Genes annotated directly (2):
- RBKS (ribokinase): involved in, IEA
- NUDT5 (nudix hydrolase 5): involved in, IEA
